Compound: GLUTARIC ACID
Species: Homo sapiens
Database: DSigDB
Evidence: text mining of abstracts

Genes named with it (4):
- GCDH (glutaryl-CoA dehydrogenase): PMID 21454630, 20732827, 23623985, 23859237, 23218171, 24587932
- TUBGCP2 (tubulin gamma complex component 2): PMID 22497258, 20936874, 21850438, 21498081, 23776202, 24160903
- CFB (complement factor B): PMID 23701401, 24037426, 24162648, 20301136, 24301962
- HK1 (hexokinase 1): PMID 23623985, 20237588, 20237588, 21264516, 21865262
